microRNA set: cellular detoxification of cadmium ion (GO:0098849)
Species: Homo sapiens
Database: miEAA, GO Annotations indirect mature

microRNAs (27):
hsa-miR-1233-5p hsa-miR-4446-5p hsa-miR-215-5p hsa-miR-6760-5p hsa-miR-331-3p hsa-miR-488-3p hsa-miR-6129 hsa-miR-182-5p hsa-miR-6873-5p hsa-miR-7113-5p hsa-miR-6853-5p hsa-miR-1199-3p hsa-miR-1260b hsa-miR-339-5p hsa-miR-6130 hsa-miR-5006-3p hsa-miR-30c-1-3p hsa-miR-6778-5p hsa-miR-6127 hsa-miR-6133 hsa-miR-26b-5p hsa-miR-196a-3p hsa-miR-1908-3p hsa-miR-4510 hsa-miR-1-3p
hsa-miR-4755-5p hsa-miR-192-5p
